Organism: Homo sapiens
Source: Enrichr library GO Molecular Function 2026
Set type: genes annotated to a Gene Ontology molecular function
Resource: http://www.geneontology.org/

Genes (16):
- APOC2 (apolipoprotein C2)
- ARF4 (ARF GTPase 4)
- ARHGAP6 (Rho GTPase activating protein 6)
- ARL1 (ARF like GTPase 1)
- BTK (Bruton tyrosine kinase)
- CCL3 (C-C motif chemokine ligand 3)
- CCL5 (C-C motif chemokine ligand 5)
- CCL8 (C-C motif chemokine ligand 8)
- FYN (FYN proto-oncogene, Src family tyrosine kinase)
- HRAS (HRas proto-oncogene, GTPase)
- LCK (LCK proto-oncogene, Src family tyrosine kinase)
- PDGFRA (platelet derived growth factor receptor alpha)
- PDGFRB (platelet derived growth factor receptor beta)
- PDPK1 (3-phosphoinositide dependent protein kinase 1)
- PLAA (phospholipase A2 activating protein)
- SRC (SRC proto-oncogene, non-receptor tyrosine kinase)

Set: Phospholipase Activator Activity (GO:0016004)
